Regulon: HCA2 binding targets (part 4 of 4)
Species: Arabidopsis thaliana
Database: Plant Cistrome DAP-seq (O'Malley et al. 2016)
Family: C2C2dof
Product: Dof-type zinc finger DNA-binding family protein
GEO sample: GSM1925186
Assay: DAP-seq on native, methylated leaf genomic DNA
Peaks: 29881
Target rule: peak summit from 1,000 bp upstream to 200 bp downstream of the gene start

Genes with a peak near their start, continued:
CDPK9, CDS2, CDS4, CDT1, CDT1B, CEF, CEL3, CEN2, CENP-C, CEP1, CEP2, CER3, CER7, CERK1, CESA5, CESA6, CESA9, CF9, CGLD27, CH1, CHI, CHIA, ChiC, CHIL, CHR11,
CHR23, CHR34, CHR38, CHR4, CHR40, CHR42, CHUP1, CHX10, CHX12, CHX18, CHX21, CHX24, chx28, CHX3, CHX9, CIB1, CIB5, CID10, CID11, CID12, CID3, CID4, CID7, CID8, CIL,
CINV2, CIP1, CIP111, CIPK1, CIPK12, CIPK15, CIPK17, CIPK2, CIPK21, CIPK23, CIPK4, CIPK8, CJD1, CK1, CKA1, CKB4, CKI1, ckl12, CKL13, ckl5, ckl7, ckl8, CKS, CKX6, CKX7,
CLA1, CLC-A, CLC-B, CLC-C, CLE1, CLE14, CLE16, CLE17, CLE18, CLE19, CLE22, CLE25, CLE4, CLE41, CLE42, CLE44, CLE45, CLE7, CLE8, CLE9, CLH2, CLL2, CLO4, CLP2, CLPB2,
CLPB3, CLPB4, CLPP3, CLT3, CLV2, CML11, CML38, CML42, CMPG2, CNGC1, CNGC13, CNGC14, CNGC15, CNGC3, CNGC5, CNGC8, CNI1, CO, COB, COBL11, COBL2, COBL7, COI1, COL2, COL9,
COP1, COPT3, COPT4, COR27, COR413-PM2, COR47, CP1, CP12-1, CP12-3, CP29, CP31B, CP5, cpHsc70-2, CPI1, CPK1, CPK13, CPK17, CPK20, CPK21, CPK23, CPK25, CPK28, CPK32, CPK33, CPK5,
CPK6, CPL1, CPL5, CPN60B, Cpn60beta2, CPR1, CPR5, CPSF160, cPT5, cPT6, cPT9, CPUORF7, CR4, CRC, CRCK1, CRCK2, CRD1, CRF1, CRF10, CRF11, CRF12, CRF2, CRF4, CRF5, CRF6,
CRF8, CRK1, CRK10, CRK11, CRK14, CRK18, CRK19, CRK2, CRK27, CRK3, CRK32, CRK36, CRK39, CRK8, CRLK1, CRLK2, CRN, CRP4, CRR2, CRR28, CRR3, CRR4, CRR6, CRT1, CRY1,
CRY2, CRY3, CSD1, CSD2, CSDP1, CSLA01, CSLA02, CSLA10, CSLA14, CSLC04, CSLC12, CSLD2, CSLD6, CSLG2, CSN5A, CSN6B, CSP3, CST, CSTF77, CSY2, CSY5, CT-BMY, CTR1, CuAO1, CUC1,
CUC3, CUL1, CUL2, CUL3, CUL3B, CUL4, CVP2, CW14, CW9, CWINV2, cwINV6, CWLP, CXE12, CXE17, CXE5, CYB-1, CYCA1;1, CYCA1;2, CYCA2;3, CYCA2;4, CYCA3;3, CYCA3;4, CYCB1;5, CYCB2;1, CYCB2;2,
CYCB2;4, CYCB3;1, CYCD3;1, CYCD3;2, CYCD3;3, CYCD6;1, CYCP1;1, CYCP3;2, CYCP4;1, CYCT1;1, CYCT1;2, CYCT1;3, CYP51G1, CYP702A3, CYP702A8, CYP704B1, CYP705A1, CYP705A12, CYP705A25, CYP705A3, CYP705A32, CYP705A8, CYP706A4, CYP706A6, CYP707A1,
CYP708A2, CYP709B1, CYP710A3, CYP710A4, CYP711A1, CYP714A2, CYP715A1, CYP71A13, CYP71A21, CYP71A23, CYP71A24, CYP71A25, CYP71B11, CYP71B12, CYP71B19, CYP71B21, CYP71B28, CYP71B30P, CYP71B32, CYP71B35, CYP71B36, CYP71B38, CYP71B7, CYP71B8, CYP721A1,
CYP722A1, CYP72A14, CYP72A7, CYP72C1, CYP735A2, CYP76C5, CYP77A4, CYP77B1, CYP78A6, CYP78A8, CYP78A9, CYP79A3P, CYP79C2, CYP81D1, CYP81D2, CYP81D4, CYP81D5, CYP81G1, CYP84A4, CYP86A2, CYP86A4, CYP88A3, CYP91A2, CYP96A1, CYP96A14P,
CYP96A3, CYP96A9, CYP97B3, CYP98A9, CYS2, CYSD1, CYT1, CYTC-2, CZF1, D27, D6PK, D6PKL1, D6PKL2, DA1, DABB1, DAD1, DAG1, DAG2, DAR2, DAR3, DAR6, DAU2, DBP1, DCL1, DCL3,
DCP5, DD11, DDF1, DDI1, DEAR2, DECOY, DEG11, DEG12, DEG8, DEK1, DEL1, DEL2, DELTA-OAT, DELTA-VPE, DES1, DFC, DFL1, DFO, DG1, DGK2, DGK6, DGL, DGR1, DGS1, DHDPS1,
DI21, DIC2, DIN11, DIN4, DIN9, DIR1, DIS2, DJ1A, DJ1D, DL1B, DL1C, DML1, DML2, DMP2, DMS11, DMS3, DMT2, DNF, DOF2, DOF2.4, DOT2, DOT5, DPA4, DPB, DPB2,
DPBF2, DPL1, DPMS3, DR4, DRB3, DRD1, DREB19, DREB2A, DREB2B, DRIP1, DRNL, DRP4C, DRS1, DRT101, DSEL, DSS1(I), DSS1(V), DTA2, DTA4, DTX35, DUF 10, DUF2, DUF6, DUF9, DUO3,
DUR, DWA2, DWF1, DWF4, DXR, DYL1, E12A11, E13L3, E2F3, EB1a, EBF1, EBF2, EBP, EBS, EBS3, EC1.3, EC1.4, ECA1, ECA2, ECA3, ECA4, ECHIA, ECIP1, ECP63, ECT1,
ECT11, ECT2, ECT3, ECT4, ECT5, ECT8, ECT9, EDA11, EDA12, EDA14, EDA16, EDA18, EDA2, EDA21, EDA3, EDA32, EDA34, EDA36, EDA40, EDA7, EDA9, EDE1, EDF3, EDL3, EDR1,
EDS16, EDS5, EEL, EFE, EFR, EFS, EGY1, EHB1, EHD1, EIF2 BETA, EIF3A, EIF4A-2, EIF4A1, eIF6A, eIFiso4G2, EIL3, EIN2, EIN3, EIN4, ELC-Like, ELF3, ELF4, ELF4-L1, ELF4-L3, ELI3-2,
ELIP1, ELIP2, ELO1, ELP6, EMB1030, EMB1080, emb1129, emb1138, EMB1290, emb1379, emb1381, emb1427, emb1441, EMB1444, EMB1467, emb1703, EMB1865, EMB1923, emb1997, EMB2001, emb2076, emb2204, EMB2217, EMB2279, EMB2296,
EMB2369, emb2394, EMB2654, EMB2719, emb2731, emb2737, emb2738, emb2742, emb2746, EMB2752, EMB2759, EMB2763, EMB2765, EMB2768, EMB2769, EMB2794, EMB2799, EMB3006, EMB3011, EMB3012, EMB3105, EMB3113, EMB3123, EMB3144, EME1A,
EMF1, EML2, ENDO3, ENDO5, ENGase85A, ENGase85B, ENODL10, ENODL12, ENODL14, ENODL15, ENODL16, ENODL19, ENODL20, ENODL3, ENODL4, ENODL5, ENODL9, ENT4, ENT6, EOL1, EOL2, EP3, EPF1, EPS1, ERD10,
ERD15, ERD2, ERD3, ERD4, ERD6, ERD7, ERF1-3, ERF104, ERF13, ERF14, ERF4, ERF5, ERF7, ERF73, ERF8, ERF9, ERG28, ERH3, ERL2, ERMO2, ERS1, ESC, ESE3, ESL1, ESP,
ESP1, ET2, ETFALPHA, ETL1, ETO1, ETT, EX2, EXL2, EXL7, EXO, EXO70A3, EXO70D1, EXO70E1, EXO70F1, EXO70G1, EXO70H4, EXO70H5, EXO84B, EXPA1, EXPA14, EXPA15, EXPA20, EXPA4, EXPA6, EXPA9,
EXPB1, EXPB3, EXPB4, EXPB6, EXT12, EXT3, EYE, F8H, FAB1, FAB1A, FAB1C, FAB1D, FAC1, FAD2, FAD3, FAD7, FAD8, FAF1, FAF2, FAF3, FAF4, FAP2, FAS1, FAS2, FATB,
FBA4, FBH2, FBH3, FBH4, FBL17, FBP, FBP7, FBS1, FBS4, FBW2, FC1, FC2, FD, FD3, FDH, FDM1, FED A, FEI1, FER3, Fes1A, Fh5, FH6, FH8, FHL, FIM1,
FIM5, FIO1, FIP1, FIP1[V], FKBP13, FKD1, FKF1, FLA10, FLA11, FLA12, FLA13, FLA3, FLC, FLD, FLS6, FMA, FMO, FMO GS-OX1, FMO GS-OX3, FMO GS-OX5, FNR2, FOA1, FOLB2, FOLB3, FOLK,
FPS1, FQR1, FRA1, FRA3, FRA8, FRB1, FRD3, FRK1, FRO4, FRO8, FRS12, FRS4, FRS7, FRUCT5, FTA, FTIP1, FTRA1, FTSH1, FTSH6, ftsh7, FtsHi1, FTSZ2-1, FUG1, FUR1, FUS12,
FUS3, FUS5, FUT11, FUT12, FUT2, FUT8, FWA, FYPP1, FZR2, G-TMT, G1, G2484-1, G6PD1, G6PD2, G6PD5, GA20OX3, GA2OX2, GA2OX4, GA3OX3, GAD3, GAD4, GAE1, GAE4, GAE5, GAE6,
GAI, GALS1, GALS2, GALT1, GAMMA-H2AX, GAMT2, GAPA-2, GAPC1, GASA1, GASA3, GAT1_2.1, GATA1, GATA12, GATA14, GATA19, GATA23, GATA26, GATA27, GATA3, GATA5, GATA6, GATL10, GATL2, GATL3, GATL4,
GATL5, GAUT1, GAUT12, GAUT13, GAUT14, GBF1, GBF4, GBF6, GCP2, GDCH, GDH2, GDI1, GDPD3, GDPD5, GDU1, GDU2, GDU4, GDU5, GDU6, GEK1, GER3, GEX1, GF14 PHI, GGP1, GGPS1,
GGPS3, GGT1, GGT3, GGT4, GH3.17, GH3.4, GH3.9, GH9B13, GH9B18, GH9B8, GH9C2, GH9C3, GHR1, GID1A, GID1B, GID1C, GIP2, GL3, GLB1, GlcNAc1pUT1, GLIP3, GLIP4, GLIP6, GLIP7, GLK2,
GLN1.3, GLN1;4, GLOX1, GLP5, GLR1.1, GLR1.3, GLR2.2, GLR2.4, GLR2.5, GLR2.6, GLR2.7, GLR2.9, GLR3.4, GLR3.6, GLT1, GLTP2, GLTP3, GLU1, GLU2, GLX1, GLX2-1, GLX2-5, GLYI8, GLYR1, GMD1,
GMI1, GMII, GN, GNA1, GNC, GOA, GolS1, GolS10, GolS2, GolS3, GolS4, GONST4, GONST5, GORK, GOS12, GOX2, GPAT1, GPDHp, GPK1, GPP1, GPT1, GPX2, GPX4, GR-RBP3, GR1,
GRF1, GRF2, GRF3, GRF4, GRF5, GRF6, GRF8, GRI, GRIK2, GRP-3, GRP16, GRP2, GRP23, GRP9, GRX480, GRXC1, GS2, GSH1, GSK1, GSL05, GSL09, GSL1, GSL11, GSL12, GSL8,
GSO1, GSTF10, GSTF11, GSTF2, GSTF3, GSTF6, GSTL1, GSTL3, GSTT2, GSTU10, GSTU13, GSTU16, GSTU19, GSTU22, GSTU23, GSTU25, GSTU26, GSTU27, GSTU3, GSTU4, GSTU7, GT13, GT2, GT72B1, GTA2,
GTB1, GTC2, GTE4, GTE6, GTE7, GTL1, GTR1, GulLO1, GulLO3, GulLO4, GulLO6, GUS1, GUS2, GUS3, GUT1, GUT15, GUT2, GYRB2, H2AXA, HA11, HA3, HA5, HA6, HA9, HAB1,
HAC2, HAC5, HAE, HAG2, HAI2, HAI3, HAM1, HAM2, HAM4, HAP6, HAP8, HAT1, HAT14, HAT2, HAT3, HAT9, HB-1, HB-12, HB-2, HB-8, HB1, HB17, HB2, HB20, HB21,
HB22, HB23, HB24, HB25, HB27, HB30, HB32, HB33, HB34, HB40, HB52, HB53, HBP1, HCA2, HCEF1, HCF101, HCF106, HCF109, HCF164, HCF243, HCHIB, HCT, HD2C, HDA05, HDA2,
HDA6, HDG1, HDG10, HDG11, HDG12, HDG3, HDG4, HDG7, HDG8, HDG9, HDK, HEB1, HEC1, HEC3, HEMA2, HEMA3, HEMG2, HERK1, HESO1, HEXO3, HGL1, HGO, HHP1, HIPL2, HIPP20,
HIPP27, HIR2, HIRA, HIS4, HISN6B, HIT3, HK1, HK2, HKT1, HL, HLL, HLS1, HMA3, HMA5, HMG, HMG2, HMGB6, HMGS, HO4, HOL1, HOL3, HON5, Hop1, Hop3, HP6,
HRB1, HRS1, HS1, HSA32, HSC70-1, HSF4, HSFA1D, HSFA2, HSFA6B, HSFA8, HSFB4, HSFC1, HSI2, HSL1, HSL2, HSP1, HSP60, HSP70, Hsp70-15, Hsp70-2, HSP81-3, Hsp81.4, HSP91, HSPRO2, HST,
HTA11, HTA2, HTA6, HTB2, HUA1, HUA2, HVA22A, HVA22B, HVA22C, HVA22D, HVA22F, HVA22H, HWS, HXK2, HXK3, HY2, HYL1, HYR1, IAA12, IAA15, IAA16, IAA18, IAA2, IAA29, IAA30,
IAA9, IAGLU, IAR3, IAR4, IBR3, IBR5, ICDH, ICE1, ICK1, ICK3, ICK6, ICU2, IDD1, IDD11, IDD12, IDD14, IDD16, IDD2, IDD4, IDD7, IDH-III, IDH-IV, IDH-VI, IDH2, IDL1,
IDL4, IDN2, IIL1, IKU1, ILL1, ILL3, ILP1, ILR1, IMB1, IMPA-5, IMPA-6, IMPA-7, IND, INP1, INT1, INV-E, IP5PI, IP5PII, iPGAM1, IPP1, IPS1, IPT1, IPT4, IQD10, IQD12,
IQD13, IQD14, iqd15, IQD16, IQD18, iqd2, IQD23, IQD25, IQD26, IQD28, IQD29, IQD3, iqd32, iqd33, Iqd4, IQD5, IQD6, IQD7, iqd9, IRE1-1, IRE1A, IREG1, IREG2, IRT1, IRT2,
IRT3, IRX1, IRX12, IRX15-L, ISU1, ITN1, ITPK4, J2, J20, J3, J8, JAL23, JAL34, JASON, JAX1, JAZ11, JAZ5, JLO, JMJ18, JR1, KAB1, KAC1, KAC2, KAN, KAN2,
KAN3, KAT1, KAT3, KCO2, KCO3, KCS10, KCS14, KCS19, KCS21, KCS4, KCS5, KCS9, KDTA, KEA1, KEA4, KICP-02, KIN11, Kin3, KINESIN-13A, KING1, KIS, KIWI, KLCR2, KNAT1, KNAT3,
KNAT4, KNAT5, KNAT6, KNAT7, KNATM, KNU, KP1, KPL, KRP6, KT1, KT2, KT5, KTF1, KTI1, KUF1, KUOX1, KUP10, KUP11, KUP6, KUP9, LAC2, LAC8, LACS1, LACS3, LACS8,
LACS9, LAG1, LAG13, LARP1a, LAS, LATE, LAX1, LAX3, LBA1, LBD10, LBD11, LBD15, LBD16, LBD18, LBD33, LBD35, LBD39, LBD4, LBD41, LBD42, LBD5, LBD7, LBD8, LBD9, LBO1,
LCB1, LCBK1, LCBK2, LCR, LCR11, LCR12, LCR15, LCR16, LCR17, LCR2, LCR20, LCR21, LCR22, LCR23, LCR24, LCR26, LCR27, LCR29, LCR3, LCR30, LCR31, LCR32, LCR33, LCR34, LCR35,
LCR36, LCR39, LCR40, LCR41, LCR42, LCR47, LCR48, LCR49, LCR50, LCR54, LCR57, LCR58, LCR59, LCR6, LCR62, LCR63, LCR66, LCR68, LCR69, LCR7, LCR72, LCR73, LCR8, LCR80, LCR81,
LCR82, LCR86, LD, LDA, LDL1, LDL3, LDOX, LEC2, LECRKA4.1, LECRKA4.2, LEJ2, LEP, LETM1, LETM2, LEW1, LFY, LGO, LGT8, LGT9, LHCA4, LHCB2.1, LHCB3, LHCB4.3, LHT2, LHT7,
LHW, LigB, LIL3:1, LINC1, LINC2, LINC3, LIP1, LIS, LKP2, LNG1, LOG2, LOG3, LOG4, LOG5, LOG6, LOH2, LOJ, LOL1, LOL2, LON1, LON2, LOX1, LOX3, LOX4, LOX5,
LOX6, LP1, LPA19, LPAT3, LPP2, LPP3, LPP4, LPPbeta, LPPepsilon1, LPPepsilon2, LPR1, LPR2, LpxA, LpxB, LpxD2, LRL1, LRL2, LRP1, LSD1, LSH2, LSH3, LSH7, LSM1A, LSM1B, LSM2,
LSP1, LST8-2, LSU2, LSU4, LTI30, LTI78, LTL1, LTP, LUG, LUH, LUL3, LUL4, LUP1, LUP2, LYK3, M17, MAC3A, MAC3B, MAD2, MAF4, MAKR2, MAKR3, MAKR5, MAKR6, MAN1,
MAN7, MAP65-1, MAP65-4, MAP65-5, MAP65-7, MAP65-8, MAP65-9, MAP70-2, MAP70-5, MAPKKK14, MAPKKK16, MAPKKK17, MAPKKK20, MAPKKK5, MAPKKK6, MAPKKK7, MAPKKK9, MAPR2, MAT3, MAX2, MBD13, MBD5, MBD9, MBF1A, MBP1,
MBP2, MBR1, MBR2, MC2, MC5, MC6, MC8, MC9, MCA1, MCM10, MCM5, MDAR4, MDAR6, MED10A, MED19A, MEE11, MEE13, MEE14, MEE21, MEE40, MEE44, MEE45, MEE47, MEE5, MEE55,
MEE59, MEE62, MEE65, MEE66, MEE9, MEF21, MEF29, MEF3, MEKK1, MEKK3, MEMB11, MEMB12, MEO, MES10, MES11, MES15, MES16, MES17, MES18, MES3, MES5, MES7, MES9, MET18, MFDX1,
MFDX2, MGE1, MGH3, MGL, MGP, MGP1, MGT10, MGT9, MIA40, MIF2, MIOX1, MIOX5, MIR156a, MIR156e, MIR156g, MIR157a, MIR157b, MIR158b, MIR159a, MIR159b, MIR160a, MIR160b, MIR160c, MIR162a, MIR162b,
MIR166b, MIR166c, MIR166d, MIR166e, MIR166f, MIR166g, MIR167a, MIR167c, MIR168a, MIR169e, MIR169l, MIR169m, MIR169n, MIR171b, MIR172d, MIR172e, MIR2111b, MIR319a, MIR319c, MIR391, MIR393b, MIR394a, MIR394b, MIR395a, MIR395b,
MIR395c, MIR395d, MIR395e, MIR395f, MIR396a, MIR396b, MIR397a, MIR398a, MIR399a, MIR399c, MIR407, MIR414, MIR417, MIR418, MIR776, MIR822, MIR824, MIR830, MIR831, MIR837, MIR839, MIR845a, MIR845b, MIR849, MIR850,
MIR857, MIR862, MIR866, MIR867, MIRO1, MKK3, MKK4, MKK5, MKK6, MKK7, MKP1, MKS1, ML1, ML2, MLO10, MLO12, MLO13, MLO2, MLO6, MLO8, MLP165, MLP168, MLP328, MMD1, MMH-1,
MMT, MNS1, MNS2, MNS3, MOB1-like, MOD1, MOL1, MORF1, MORF3, MORF9, MOS11, MOS6, MOT1, MP, MPC, MPK1, MPK14, MPK16, MPK18, MPK20, MPK3, MPK4, MPL1, MPPalpha, MRL7,
MRLK, MS5, MSBP1, MSD1, mSFC1, MSH5, MSI1, MSL10, MSL5, MSL6, MSL9, MSP2, MSR1, MSR2, MSRA5, MSRB2, MSRB6, MSS3, MST1, MT2A, MT2B, MTA, MTHFR1, MTHFR2, mtLPD2,
MTM1, MTM2, MTO1, MTO2, MTO3, MUB1, MUB4, MUM2, MUR1, MUR4, MYA1, MYA2, MYB0, MYB1, MYB100, MYB101, MYB102, MYB104, MYB105, MYB107, MYB109, MYB11, MYB111, MYB113, MYB115,
MYB117, MYB118, MYB119, MYB13, MYB14, MYB16, MYB17, MYB20, MYB22, MYB26, MYB28, MYB29, MYB3, MYB305, MYB33, MYB36, MYB37, MYB3R-3, MYB3R2, MYB47, MYB48, MYB49, MYB5, MYB50, MYB55,
MYB56, MYB58, MYB59, MYB6, MYB60, MYB61, MYB62, MYB63, MYB68, MYB69, MYB7, MYB73, MYB77, MYB78, MYB79, MYB80, MYB81, MYB82, MYB84, MYB85, MYB86, MYB88, MYB9, MYB92, MYB96,
MYB97, MYB99, MYBC1, MYC2, MYC3, MYC4, MYR1, NAC004, NAC005, NAC012, NAC014, NAC020, NAC028, NAC032, NAC036, NAC044, NAC045, NAC046, NAC047, NAC049, NAC050, NAC052, NAC057, NAC062, NAC064,
NAC073, NAC074, NAC075, NAC076, NAC080, NAC083, NAC085, NAC088, NAC095, NAC096, NAC097, NAC099, NAC100, NAC101, NAC103, NAC105, NAC2, NAC3, NAC6, NAD-ME2, NADK1, NADP-ME1, NADP-ME2, NADP-ME3, NADP-ME4,
NAF1, NAGS2, NAI1, NAI2, NAK, NAKR1, NANA, NAP, NAP1;1, NAP1;2, NAP1;3, NAP7, NAPRT1, NAS4, NAT7, NAT8, NCBP, NCED5, NCED6, NCLPP7, NCRK, NCS1, NDA2, NDB4, NDC1,
NdhL, NdhN, NdhS, NdhU, NDL1, NDL2, NDPK2, NDPK3, NEK2, NEK4, NEK5, Nek7, NET1A, NET1B, NET1C, NET1D, NET2D, NET3A, NET4A, NF-YA1, NF-YA10, NF-YA2, NF-YA3, NF-YA4, NF-YA5,
NF-YA6, NF-YA9, NF-YB12, NF-YB8, NF-YC11, NF-YC3, NF-YC5, NF-YC6, NF-YC7, NF-YC8, NF-YC9, NFD4, NFU1, NFU3, NFU4, NG1, NGA1, NHD1, NHL12, NHL25, NIC1, NIH, NIK1, NIK3, NIMIN-2,
NIMIN1, NIP1, NIP2, NIP2;1, NIP3;1, NIP4;1, NIP4;2, NIP5;1, NIP6;1, NIT3, NKS1, NLP7, nMAT1, NMD3, NodGS, NOI, NOL, NOXY38, NP1, NP2, NP3, nPAP, NPC2, NPC6, NPG1,
NPGR2, NPH3, NPH4, NPL41, NPQ4, NPQ6, NPQ7, NPR4, NPSN13, NPU, NPX1, NPY2, NPY3, NPY4, NPY5, NRAMP1, NRAMP2, NRAMP3, NRB4, NRP1, NRPB1, NRPB12, NRPB3, NRPB5, NRPB6A,
NRPB7, NRPC2, NRPD1A, NRPD2A, NRPD2B, NRPD4, NRPD7, NRS/ER, NRT1.1, NRT1.7, NRT1.8, NRT1.9, NRT1:2, NRT2.3, NSF, NSH5, NSP1, NST-K1, NST1, NTF2B, NTL, NTL9, NTM1, NTMC2T6.1, NTMC2T6.2,
NTRA, NTRC, NTT, NTT1, NUC, NUDT17, NUDT18, NUDT2, NUDT22, NUDT3, NUDT5, NUDT8, NUDX15, NUDX25, NUDX27, NUP1, NVL, NYC1, OASB, OBF5, OBP1, OBP2, OBP3, OCT1, OCT2,
OCT5, OEP16-3, OEP7, OFP1, OFP12, OFP16, OFP17, OFP18, OFP2, OFP5, OFP6, OFP7, OFP8, OLEO3, OMT1, OPCL1, OPS, OPT2, OPT3, OPT5, OPT9, ORC3, ORC4, ORP1A, ORP4A,
ORP4C, ORTHL, OS9, OTP43, OTP51, OTP81, OTP86, OVA1, OVA2, OVA5, OXP1, OXS2, OXS3, OZS1, P1R3, P4H13, P4H5, P5CS2, PA200, PAA1, PAB1, PAB2, PAB5, PAB8, PAC1,
PAD3, PAE1, PAG1, PAH1, PAL3, PAL4, PAM1, PAN, PANK2, PAO1, PAO2, PAO5, PAP1, PAP12, PAP15, PAP17, PAP18, PAP2, PAP20, PAP25, PAP26, PAP28, PAP29, PAPS3, PARG2,
PARP1, PARP2, PARVUS, PATL2, PBB2, PBC2, PBE1, PBL1, PBP1, pBRP2, PBS1, PC-MYB1, PCME, PCR1, PCR11, PDCB1, PDCB3, PDCB4, PDE135, pde194, PDE247, PDE338, PDE345, PDF2, PDF2.1,
PDF2.5, PDIL1-5, PDK, PDLP1, PDLP6, PDLP7, PDS3, PDV1, PDV2, PDX2, PECT1, PEI1, PEL1, PELPK2, PEN1, PEN3, PEPC1, PEPKR1, PER4, PERK1, PERK12, PERK3, PERK8, PES1, PES2,
PEX19-1, PEX22, PEX3-1, PFA-DSP1, PFA-DSP2, PFA-DSP3, PFD6, PFI, PFK5, PFK6, PFN2, PG1, PG2, PGA4, PGDH, PGI1, PGIP1, PGK1, PGL4, PGL5, PGM2, PGP1, PGP10, PGR3, PGR5-LIKE A,
PGR7, PGSIP1, PGSIP3, PHB, PHB3, PHB7, PHIP1, PHO1, PHOT1, Phox1, PHP, PHR1, PHS1, PHS2, PHT1;2, PHT1;3, PHT1;5, PHT1;7, PHT3;3, PHT4;2, PHT4;3, PHV, PHYA, PHYB, PHYE,
PHYLLO, PI, PI4K GAMMA 7, PID, PID2, PIF3, PIF7, PIL1, PIL2, PIMT1, PIN3, PIN4, PIN6, PIP1;4, PIP1;5, PIP1B, PIP1C, PIP2A, PIP2E, PIP5K1, PIP5K2, PIP5K3, PIP5K9, PIPK10, PIR121,
PIRL1, PIRL6, PK1B, PKL, PKR2, PKT3, PLA-I{beta]2, PLA-I{gamma}1, PLA2-ALPHA, PLA2-DELTA, PLC1, PLC8, PLC9, PLDALPHA1, PLDALPHA3, PLDDELTA, PLDGAMMA1, PLDP2, PLIM2b, PLL1, PLL2, PLL4, PLP3a, PLP6, PLR1,
PLT2, PMAT1, PMAT2, PMD2, PME1, PME3, PME31, PME44, PME7, PMH2, PMI15, PNG1, PNP-A, PnsB1, PnsB2, PnsB4, Pnsl5, PNT1, POK, POK2, POL, POLD4, POLGAMMA1, POLGAMMA2, POR C,
PP2-A1, PP2-A10, PP2-A13, PP2-A14, PP2-A2, PP2-A3, PP2-A5, PP2-A7, PP2-A8, PP2-A9, PP2-B1, PP2-B11, PP2-B12, PP2-B14, PP2-B4, PP2-B5, PP2-B7, PP2A-4, PP2C52, PP2CA, PPa2, PPAN, PPC1, PPC3, PPCK1,
PPDK, PPH, PPI2, PPL1, pPLAIIIbeta, PPME1, PPX2, PR-1-LIKE, PRA1.B6, PRA1.F4, PRA1.G2, PRA1.H, PRAF1, PRE5, PRF1, PRK, PRK1, PRK2A, PRK4, PRK5, PRL, PRL1, PRMT3, PRMT4A, PROPEP4,
PROT2, ProT3, PRPL11, PRPS20, PRR3, PRR9, PRS, PRS2, PRSL1, Prx37, PRXCA, PRXQ, PS1, PSAG, PSAL, PSBQA, PSD, PSD2, PSD3, PSI-P, PSK1, PSK4, PSK5, PSK6, PSKR1,
PSKR2, PSRP2, PSRP4, PSRP6, PSY, PSY1R, PTAC18, PTAC2, PTAC7, PTB3, PTF1, PTI1-4, PTL, PTM, PTR1, PTR4, PTR6, PUB13, PUB17, PUB22, PUB23, PUB25, PUB29, PUB38, PUB4,
PUB43, PUM1, PUM10, PUM11, PUM13, PUM17, PUM18, PUM19, PUM2, PUM20, PUM3, PUM4, PUM5, PUM7, PUM8, PUM9, PUP19, PUP2, PUP5, PUP6, PUR2, PUX1, PUX2, PUX3, PUX4,
PUX5, PWD, PWP2, PXMT1, PXN, PXY, PYD1, PYE, PYK10, PYL11, PYL13, PYL4, PYL6, PYR1, PYR6, PYRB, QC, QRT3, QS, QUL2, QWRF2, QWRF6, RAB1A, RAB28, RAB7A,
RAB8, RABA1c, RABA1d, RABA1f, RABA1g, RABA1i, RABA2c, RABA4a, RABA4B, RABA4C, RABA5E, RABB1C, RABC2A, RABC2b, RABG3B, RABG3c, RABG3d, RAC10, RAC2, RAC6, RAD23C, RAD23D, RAD4, RAD51C, RAD9,
RALFL13, RALFL14, RALFL22, RALFL26, RALFL28, RALFL3, RALFL33, RALFL8, RanBPM, RANGAP1, RAP2.2, RAP2.4, RAX2, RBL14, RBL15, RBL2, RBL4, RBOH F, RBOHA, RBP1, RBP47C, RCAR1, RCAR3, RCE1, RCF3,
RCI2A, RCK, RCY1, RD21A, RD26, RDR6, RDUF2, RECA3, RECQ4B, REM1, REM22, REP, REV, REV1, REV3, RFC1, RFL1, RFR1, RGA1, RGF1, RGF2, RGF3, RGF5, RGF7, RGF8,
RGL1, RGL2, RGLG1, RGLG2, RGLG3, RGP1, RGP2, RGS1, RGTB2, RGXT1, RGXT3, RH8, RHA1, RHA1A, RHA2A, RHA2B, RHA3B, RHB1A, RHC2A, RHD1, RHD3, RHD6, RHF1A, RHF2A, RHL1,
RHM3, RHS17, RHS19, RIBA3, RIC10, RIC3, RIC7, RIK, RIN4, RING, RIP1, RIP2, RIP4, RIP5, RK3, RKD1, RKD2, RKD5, RKF1, RKL1, RKP, RLK, RLK1, RLK4, RLP1,
RLP14, RLP16, RLP19, RLP24, RLP29, RLP37, RLP38, RLP46, RLP48, RLP56, RLP7, RMA2, RMR1, RNEE/G, RNS3, ROC1, ROC5, ROC7, ROD1, ROP9, ROPGEF10, ROPGEF11, ROPGEF13, ROPGEF2, ROPGEF5,
ROPGEF8, ROPGEF9, ROS4, ROT4, ROXY1, RP1, RPAC43, RPB5E, RPF3, RPK1, RPK2, RPL, RPL12-B, RPL15, RPL16A, RPL18, RPL18AA, RPL9, RPN10, RPS14, RPS17, RPS2, RPS28, RPS4, RPT2,
RPT5A, RPT5B, RPT6A, RR16, RR18, RR2, RR22, RRP41, RRS1, RS2Z33, RSH2, RSR4, RSZ22, RTE1, RTFL10, RTFL12, RTFL13, RTFL17, RTFL18, RTFL19, RTFL2, RTFL21, RTFL3, RTFL5, RTFL6,
RTFL7, RTFL8, RTFL9, RTL1, RTL2, RTNLB3, RTV1, RUG1, RUL1, RUP1, RUS3, RUXF, RVE1, RVE2, RWP1, RXF12, SAC3A, SAC51, SAC52, SAD1, SAG13, SAG21, SAH7, SAHH2, SAL1,
SAM-2, SAM1, SAMTL, SAP130a, SAP7, SAR1, SARD1, SARK, SAUR24, SAUR36, SBE2.2, SBT1.3, SBT4.12, SBT4.13, SC3, SCA3, SCAB1, SCAMP3, SCAR2, SCE1, SCI1, SCL1, SCL14, SCL3, SCL30,
SCL30A, SCL33, SCO3, SCP2, scpl1, scpl10, scpl14, SCPL15, scpl17, scpl20, SCPL27, scpl28, scpl3, scpl31, SCPL32, SCPL34, scpl35, scpl36, scpl39, scpl41, SCPL45, scpl46, scpl47, scpl48, scpl50,
SCR, SCRL12, SCRL14, SCRL19, SCRL20, SCRL21, SCRL26, SCRL27, SCRL9, SCY1, SD1-29, SD2-5, SDE3, SDF2, SDG11, SDG14, SDG21, SDG29, SDG37, SDG40, SDH4, SDH6, SDH8, SDN2, SDP6,
SDR1, SDR5, SDS, SDT, SE, SEC, SEC8, SECA2, SEH, SEN2, SEOR1, SEP2, SEP4, SERAT2;1, SERAT3;2, SERK1, SERK2, SERK4, SERK5, SESA2, SETH2, SETH6, SEU, SEX1, SEX4,
SFC, SFH3, SFP1, SFP2, SFR2, SFR6, SGP1, SGR2, SGR5, SGR9, SGT1B, SHA, SHB, SHB1, SHM7, SHN1, SHP1, SHP2, SHR, SHT, SHV3, SHW1, SIAR1, SIG2, SIG4,
SIGA, SIGC, SIGE, SIM, SINAT2, SIP4, SIR, SIS, SIS3, SK 11, SK14, SK16, SK2, SK20, SK3, SK4, SK41, SK42, SK8, SKIP2, SKIP5, SKOR, SKP2B, SKS1, sks11,
sks12, sks13, sks14, sks17, sks18, sks4, SKS6, sks9, SKU5, SLAH1, SLAH2, SLAH4, SLD1, SLD2, SLK1, SLOMO, SLY1, SLY2, SMC6A, SmD3, SMO2-2, SMP2, SMT3, SNAP29, SNAP33,
SNC4, SNF4, SNF7.2, SNL4, SNM1, SNOR105, SNOR37-2, SNOR95, SNRK2.2, SNRK2.4, SNRK2.9, SNRNP-G, SOB3, SOB5, SOG1, SOL1, SON1, SOS3, SP1L2, SP1L3, SP1L4, SPA1, SPA4, SPC98, SPCH,
SPDS1, SPDS2, SPH1, SPHK2, SPI, SPIK, SPK1, SPL, SPL10, SPL12, SPL15, SPL2, SPL3, SPL4, SPL5, SPL7, SPL8, SPP1, SPP2, SPPL3, SPPL4, SPPL5, SPS1, SPS3F, SPT16,
SPX1, SPX2, SPX3, SPX4, SQE3, SQS1, SQS2, SR, SR1, SR34b, SRC2, SRF1, SRF5, SRF6, SRF7, SRF8, SRFR1, SRG1, SRO2, SRP3, SRS2, SRS3, SRS5, SS2, SS3,
SSI2, SSL1, SSL3, SSN2, SSP, SSP4b, ST2A, ST2B, STH, STIPL1, STK, STM, STN1, STN8, STOMAGEN, STP14, STP4, STP6, STRS2, STT3A, STY1, STY17, SUA, SUB1, SUC1,
SUC2, SUC5, SUF4, SULTR1;2, SULTR1;3, SULTR2;1, SULTR3;4, SULTR4;1, SUMO1, SUP, SUR1, SUS1, SUS3, SUS6, SUT2, SUT4, SUV2, SUVH1, SUVH3, SUVH5, SUVH9, SUVR1, SUVR2, SUVR4, SUVR5,
SVB, SVL1, SVL4, SWC2, SWEET1, SWEET12, SWEET13, SWEET3, SWEET4, SWEET8, SWEET9, SWEETIE, SWI1, SWI2, SYD, SYP112, SYP122, SYP124, SYP125, SYP21, SYP23, SYP31, SYP32, SYP41, SYP42,
SYP81, SYTA, SYTB, TAA1, TADA, TAF11b, TAF2, TAF4B, TAG1, TAP38, TAPX, TAR2, TAS1A, TAS1B, TAS1C, TAS3b, TASIR-ARF, TBL1, TBL11, TBL12, TBL14, TBL22, TBL23, TBL26, TBL28,
TBL32, TBL35, TBL36, TBL39, TBL42, TBL43, TBL8, TBP1, TBP2, TCH2, TCH4, TCP1, TCP15, TCP20, TCP24, TCP3, TCP4, TCP8, TCP9, TCTP, TCX2, TDR1, TED3, TED4, TEL1,
TEM1, TES, TET12, TET5, TET6, TET8, TFIIB, TFL1, TFL2, TGA1, TGA3, TGA6, TGA7, TGA9, TGG1, TGG2, TH8, THE1, THO1, THO7, THX, THY-1, TIC, TIC110, Tic20-IV,
Tic20-V, TIC21, Tic22-III, Tic32-IVa, TIC55-II, TIFY8, TIM, TIM17-2, TIM17-3, TIM44-2, TIM50, TIM8, TIP5;1, TIR1, TK1a, TK1b, TKI1, TKPR2, TLP-3, TLP1, TLP10, TLP3, TLP7, TLP9, TMAC2,
TMK1, TMKL1, TMN1, TMT1, TMT2, TOC1, TOC120, TOC132, TOC34, TOC64-V, TOC75-IV, TOE2, TOM20-3, TOM22-V, TOM7-2, TOP1ALPHA, TOPP2, TOPP5, TOPP6, TOPP9, TOR, TPD1, TPI, TPL, TPPD,
TPPE, TPPH, TPR12, TPR16, TPR2, TPR3, TPS10, TPS11, TPS13, TPS2, TPS4, TPS5, TPS7, TPST, TPX1, TRB2, TRB3, TRE1, TRFL10, TRFL3, TRFL5, TRFL6, TRFL7, TRIP-1, TRM11,
TRM12, TRM13, TRM14, TRM15, TRM21, TRM22, TRM24, TRM26, TRM28, TRM30, TRM31, TRM34, TRM4, TRM5, TRM6, TRM7, TRM9, TRN1, TRN2, TRP1, TRX1, TRXF1, TSA1, TSC10B, TSD2,
TSF, TSL, TSM1, TT12, TT16, TT5, TT7, TTG1, TTL, TTL1, TTR1, TUA1, TUB1, TUB3, TUB5, TUB9, TUBG1, Tudor2, TXR1, TY1, U2.2, U2.4, U2.6, U2.7, U2B'',
U3B, UBA1, UBA1A, UBC1, UBC14, UBC18, UBC20, UBC22, UBC25, UBC28, UBC29, UBC3, UBC30, UBC31, UBC35, UBC36, UBC4, UBC6, UBL5, UBP1, UBP11, UBP13, UBP15, UBP16, UBP18,
UBP19, UBP1A, UBP20, UBP21, UBP22, UBP23, UBP5, UBQ1, UBQ10, UBQ3, UBQ8, UBQ9, UCC2, UCC3, UCL1, UCP5, UDG4, UEV1D-4, UFO, UGD1, UGD3, UGE1, UGE2, UGE3, UGE5,
UGP1, UGP2, UGT71B1, UGT71B5, UGT71C3, UGT72B3, UGT72E1, UGT72E2, UGT73B2, UGT73B3, UGT73C1, UGT74D1, UGT74F1, UGT75B1, UGT76C2, UGT76E1, UGT78D2, UGT78D3, UGT84A3, UGT84B1, UGT85A1, UGT85A5, UK/UPRT1, ULP1D, UMAMIT1,
UMAMIT12, UMAMIT15, UMAMIT16-psi, UMAMIT20, UMAMIT22, UMAMIT23, UMAMIT24, UMAMIT28, UMAMIT29, UMAMIT31, UMAMIT4, UMAMIT40, UMAMIT41, UMAMIT45, UMAMIT8, UNE1, UNE12, UNE15, UNE6, UNE9, UPL4, UPL5, UPS1, UPS2, URH1,
UTR2, UTr7, UVH6, UVR3, UXS6, VAG2, VAL3, VAM3, VAMP711, VAMP713, VAMP721, VAMP724, VAMP725, VAMP727, VAP27-2, VAR1, VAT1, VCL1, VDAC1, VDAC2, VDAC4, VDAC5, VDD, VEL1, VEL3,
VFB1, VGDH1, VGDH2, VHA-A2, VHA-A3, VIIIA, VIM2, VIM5, VIN3, VIP4, VLN1, VLN2, VLN4, VOZ1, VPS15, VPS22, VPS26B, VPS28-1, VPS28-2, VPS34, VPS35C, VPS46.1, VPS46.2, VPS60.1, VSR3,
VTE5, WAK5, WAKL1, WAV2, WAVE2, WAVE5, WAVH1, WAVH2, WCRKC1, WDL1, WHY1, WHY3, WIH1, WIH2, WIN2, WIP1, WIP3, WLIM2b, WNK1, WNK5, WNK7, WNK9, WOX1, WOX13, WOX14,
WOX2, WOX4, WOX7, WOX8, WPP1, WPP3, WR3, WRI1, WRKY14, WRKY15, WRKY17, WRKY18, WRKY2, WRKY20, WRKY21, WRKY22, WRKY23, WRKY24, WRKY25, WRKY27, WRKY28, WRKY29, WRKY3, WRKY30, WRKY32,
WRKY39, WRKY4, WRKY41, WRKY47, WRKY48, WRKY51, WRKY57, WRKY59, WRKY60, WRKY62, WRKY65, WRKY66, WRKY70, WRKY74, WRKY8, WSIP2, WVD2, XBAT32, XBAT34, XBCP3, XCP1, XCP2, XERICO, XGD1, XIF,
XIG, XIK, XIP1, XLG2, XND1, XPB1, XPB2, XPL1, XPO1A, XPO1B, XRCC4, XRI1, XTH10, XTH11, XTH14, XTH21, XTH28, XTH29, XTH31, XTH32, XTH4, XTH7, XTH8, XTH9, XYL4,
XYLT, XYP2, YAB2, YKT61, YSL3, YSL5, YSL7, YSL8, YUC2, YUC3, YUC9, ZAC, ZAT, ZAT11, ZAT6, ZCF61, ZDS, ZEU1, ZFN1, ZFP1, ZFP2, ZFP4, ZFP7, ZFP8, ZIF1,
ZIFL1, ZIFL2, ZIGA4, ZIP1, ZIP2, ZIP6, ZIP7, ZML1, ZML2, ZPR1, ZPR2, ZR3
